glucose6phosphatase
Homo sapiens, Harmonizome dataset GeneRIF Biological Term Annotations

Set type: biological term
Association: gene-biological term associations from literature-supported statements describing functions of genes
Measurement: association by literature curation

Genes (17):
- C1QL3 (complement C1q like 3)
- CEBPA (CCAAT enhancer binding protein alpha)
- CREM (cAMP responsive element modulator)
- FOXA2 (forkhead box A2)
- FOXO1 (forkhead box O1)
- G6PC1 (glucose-6-phosphatase catalytic subunit 1)
- G6PC2 (glucose-6-phosphatase catalytic subunit 2)
- G6PC3 (glucose-6-phosphatase catalytic subunit 3)
- G6PD (glucose-6-phosphate dehydrogenase)
- GCK (glucokinase)
- HNF1A (HNF1 homeobox A)
- HNF4A (hepatocyte nuclear factor 4 alpha)
- MAFA (MAF bZIP transcription factor A)
- MIR33B (microRNA 33b)
- NR1I2 (nuclear receptor subfamily 1 group I member 2)
- PPARGC1A (PPARG coactivator 1 alpha)
- VIP (vasoactive intestinal peptide)
